Organism: Drosophila melanogaster
Source: Alliance of Genome Resources curated wild-type expression

Genes expressed here (19):
- apt (apontic): (embryonic stage 14, RNA in situ); (embryonic stage 16, RNA in situ); 2 more
- blot (bloated tubules): (embryonic stage 15, in situ reporter) PMID:10433833; (embryonic stage 14, in situ reporter) PMID:10433833
- CG12268 (uncharacterized protein): (embryonic stage 15, RNA in situ); (embryonic stage 16, RNA in situ); 2 more
- CG3168 (uncharacterized protein): (embryonic stage 13, RNA in situ); (embryonic stage 15, RNA in situ); 2 more
- CG33080 (uncharacterized protein): (embryonic stage 13, RNA in situ); (embryonic stage 14, RNA in situ); 2 more
- CG42673 (uncharacterized protein): (embryonic stage 16, RNA in situ); (embryonic stage 15, RNA in situ); 2 more
- CG4702 (uncharacterized protein): (embryonic stage 16, RNA in situ); (embryonic stage 13, RNA in situ); 2 more
- CG5504 (uncharacterized protein): (embryonic stage 16, RNA in situ); (embryonic stage 14, RNA in situ); 2 more
- Delta (delta): (embryonic stage 13, RNA in situ); (embryonic stage 14, RNA in situ); 2 more
- dsx-c73A (doublesex cognate 73A): (embryonic stage 14, RNA in situ); (embryonic stage 13, RNA in situ); 2 more
- knrl (knirps-like): (embryonic stage 16, RNA in situ); (embryonic stage 15, RNA in situ); 2 more
- Kr (Kruppel): (embryonic stage 13, immunohistochemistry) PMID:11128986
- lqfR (liquid facets-Related): (embryonic stage 16, RNA in situ); (embryonic stage 14, RNA in situ); 2 more
- NaPi-T (Na[+]-dependent inorganic phosphate cotransporter): (embryonic stage 16, RNA in situ); (embryonic stage 15, RNA in situ); 2 more
- Ptx1 (Ptx1): (embryonic stage 15, RNA in situ); (embryonic stage 14, RNA in situ); 2 more
- RhoGEF64C (Rho guanine nucleotide exchange factor at 64C): (embryonic stage 13, RNA in situ); (embryonic stage 15, RNA in situ); 2 more
- Scp2 (Sarcoplasmic calcium-binding protein 2): (embryonic stage 14, RNA in situ); (embryonic stage 16, RNA in situ); 2 more
- sgl (sugarless): (embryonic stage 16, RNA in situ); (embryonic stage 15, RNA in situ); 2 more
- uzip (unzipped): (embryonic stage 15, RNA in situ); (embryonic stage 13, RNA in situ); 2 more

Structure: embryonic Malpighian tubule tip cell
Tip cell of the embryonic Malpighian tubule. It persists throughout tubule elongation during stages 13-16 and contacts a specific target by the end of the process (Weavers and Skaer, 2013). It adopts a specialized morphology with the cell body projecting from the tubule tip on the end of a microtubule-enriched stalk (Weavers and Skaer, 2013). It can extend filopodia and lamellipodia to explore its environment and remains free of basement membrane (Weavers and Skaer, 2013).
Identifier: FBbt:00005643
Parent terms: is a embryonic specialized Malpighian tubule cell; is a Malpighian tubule tip cell; is a posterior ectoderm derivative
